Organism: Homo sapiens
Source: Gene Ontology annotations
Aspect: molecular function
Evidence codes: IBA biological aspect of ancestor; IDA direct assay; IEA electronic annotation; IMP mutant phenotype

Genes annotated directly (2):
- GCLM: contributes to, IMP PMID:16183645 | enables, IEA
- GCLC: enables, IDA PMID:11972604; IMP PMID:12663448; IMP PMID:16183645; IDA PMID:8104187; 4 more

Complexes and other annotated entities (1):
- Glutamate-cysteine ligase complex: enables, IDA PMID:9675072

GO term: glutamate-cysteine ligase activity
Catalysis of the reaction: L-cysteine + L-glutamate + ATP = L-gamma-glutamyl-L-cysteine + ADP + 2 H+ + phosphate.
Identifier: GO:0004357
Parent terms: is a acid-amino acid ligase activity
